Organism: Homo sapiens
Source: Probes & Drugs

Targets (4):
- KDM4E (lysine demethylase 4E): biochemical pActivity 4.55
- AMPC: biochemical pActivity 4.55
- NOTUM (notum, palmitoleoyl-protein carboxylesterase): biochemical pActivity 4.82; cellular pActivity 4.93
- MAPT (microtubule associated protein tau): biochemical pActivity 6.45

Compound: PD241139
